Organism: Xenopus laevis
Source: Alliance of Genome Resources disease annotations
Evidence codes: IEA electronic annotation

Associated genes (5):
- krt12.5.S (keratin 12, gene 5 S homeolog): implicated via orthology, IEA based on KRT12 (Hsa)
- krt12.4.L (Keratin 12, gene 4 L homeolog): implicated via orthology, IEA based on KRT12 (Hsa)
- krt12.5.L (keratin 12, gene 5 L homeolog): implicated via orthology, IEA based on KRT12 (Hsa)
- krt12.L (keratin 12, gene 1 L homeolog): implicated via orthology, IEA based on KRT12 (Hsa)
- krt12.4.S (Keratin 12, gene 4 S homeolog): implicated via orthology, IEA based on KRT12 (Hsa)

Disease: Meesmann corneal dystrophy 1
A Messmann corneal dystrophy that is characterized by the presence of multitudinous microcysts within the anterior epithelium and that has material basis in heterozygous mutation in the KRT12 gene on chromosome 17q21.
Identifier: DOID:0080670
Synonyms: MECD1
Parent terms: is a autosomal dominant disease; is a Meesmann corneal dystrophy
